# thymidylate 5'-phosphatase activity (GO:0050340)

Organism: Mus musculus
Source: miEAA, GO Annotations indirect mature

microRNAs (1):
- mmu-miR-181a-5p
